Phenotype: normal protein phosphorylation during cellular response to ionizing radiation
Species: Schizosaccharomyces pombe
Database: PomBase single-locus phenotype annotations
Description: A cellular process phenotype observed in the vegetative growth phase of the life cycle in which the phosphorylation of one or more specific proteins is normal (i.e. indistinguishable from wild type) during a cellular response to ionizing radiation.
Identifier: FYPO:0003131
Synonyms: normal protein phosphorylation during cellular response to ionizing radiation during vegetative growth; normal protein phosphorylation during cellular response to IR
Parent terms: is a normal protein phosphorylation during vegetative growth

Genes whose perturbation gives this phenotype (9):
- rad4 (BRCT domain protein Rad4): rad4-R22E (amino_acid_mutation, Not assayed or wild type, Western blot assay) PMID:24074952
- chk1 (protein kinase Chk1): chk1delta (deletion, Western blot assay) PMID:10559981
- ctp1 (CtIP family endonuclease): ctp1delta (deletion, Western blot assay) PMID:17936710
- hus1 (checkpoint clamp complex protein Hus1): hus1delta (deletion, Western blot assay) PMID:10559981
- rad9 (checkpoint clamp complex protein Rad9): rad9delta (deletion, Western blot assay) PMID:10559981; rad9-T412A,S423A (amino_acid_mutation, Not assayed or wild type, Western blot assay) PMID:15155581; rad9-T412A (amino_acid_mutation, Not assayed or wild type, Western blot assay) PMID:15155581
- rad1 (checkpoint clamp complex protein Rad1): rad1delta (deletion, Western blot assay) PMID:10559981
- rad17 (RFC-like checkpoint protein Rad17): rad17delta (deletion, Western blot assay) PMID:10559981
- tel1 (ATM checkpoint kinase): tel1delta (deletion, Western blot assay) PMID:15155581
- cds1 (replication checkpoint kinase cds1): cds1delta (deletion, Western blot assay) PMID:10559981
